Organism: Homo sapiens
Source: MSigDB 2026.2.Hs, Human Phenotype Ontology

Members (50):
- RFX5 (regulatory factor X5)
- SLC39A4 (solute carrier family 39 member 4)
- DOCK2 (dedicator of cytokinesis 2)
- ITPR3 (inositol 1,4,5-trisphosphate receptor type 3)
- TRAC (T cell receptor alpha constant)
- CORO1A (coronin 1A)
- RFXAP (regulatory factor X associated protein)
- TRAF3IP2 (TRAF3 interacting protein 2)
- CD3G (CD3 gamma subunit of T-cell receptor complex)
- TLR8 (toll like receptor 8)
- CD3D (CD3 delta subunit of T-cell receptor complex)
- NCF2 (neutrophil cytosolic factor 2)
- ZNF341 (zinc finger protein 341)
- BTD (biotinidase)
- GJB6 (gap junction protein beta 6)
- AIRE (autoimmune regulator)
- RORC (RAR related orphan receptor C)
- ZBTB24 (zinc finger and BTB domain containing 24)
- RAG2 (recombination activating 2)
- IL2RA (interleukin 2 receptor subunit alpha)
- GJB2 (gap junction protein beta 2)
- IL17RA (interleukin 17 receptor A)
- AMOTL1 (angiomotin like 1)
- FOXN1 (forkhead box N1)
- ZAP70 (zeta chain of T cell receptor associated protein kinase 70)
- JAK3 (Janus kinase 3)
- IL12RB1 (interleukin 12 receptor subunit beta 1)
- CD3E (CD3 epsilon subunit of T-cell receptor complex)
- IL7R (interleukin 7 receptor)
- IKBKB (inhibitor of nuclear factor kappa B kinase subunit beta)
- MAN2B2 (mannosidase alpha class 2B member 2)
- RAG1 (recombination activating 1)
- CTLA4 (cytotoxic T-lymphocyte associated protein 4)
- DCLRE1C (DNA cross-link repair 1C)
- STAT3 (signal transducer and activator of transcription 3)
- CD40LG (CD40 ligand)
- PIK3CD (phosphatidylinositol-4,5-bisphosphate 3-kinase catalytic subunit delta)
- AP3B1 (adaptor related protein complex 3 subunit beta 1)
- STAT1 (signal transducer and activator of transcription 1)
- RFXANK (regulatory factor X associated ankyrin containing protein)
- WDR1 (WD repeat domain 1)
- DOCK8 (dedicator of cytokinesis 8)
- CIITA (class II major histocompatibility complex transactivator)
- TFRC (transferrin receptor)
- MVK (mevalonate kinase)
- IL2RG (interleukin 2 receptor subunit gamma)
- LCK (LCK proto-oncogene, Src family tyrosine kinase)
- KNSTRN (kinetochore localized astrin (SPAG5) binding protein)
- CD247 (CD247 molecule)
- CARD9 (caspase recruitment domain family member 9)

Gene set: HP_UNUSUAL_CANDIDA_INFECTION
Unusual Candida infection. Increased susceptibility to Candida infections as manifested by recurrent or severe/invasive infection with Candida, or by Candida infection occurring in an unusual anatomical location. []
Exact source: HP:5210102
